# Orbital area, ventrolateral part, layer 1

Organism: Mus musculus (genes given as human orthologs)
Source: Harmonizome dataset Allen Brain Atlas Adult Mouse Brain Tissue Gene Expression Profiles
Set type: tissue
Association: gene-tissue associations by differential expression of gene across tissues
Measurement: gene expression by in situ hybridization

High expression (1498):
NCAPG2, DUSP23, GATA1, DPP4, CHIC2, LLPH, TMPRSS15, CIAO2A, ATAD2, ACYP1, ZNF655, CDKN2A, OR10A2, SERPINB7, GRAMD2A, ERICH1, FABP1, KBTBD12, INAVA, TLR2, SLFN12L, KIAA1549L, USP51, SPRED3, CEP295,
PCDHB5, EXOC3L4, RPL7L1, TNFRSF8, ZBTB39, OIP5, KIAA0040, LAS1L, TNKS2, CLDN4, SAPCD2, SNAPC2, GBP3, RNF169, FAM171A1, ABCA12, TGM6, CD300C, SIRPB1, UPF3B, UGT2A1, RAB44, NMB, KCNK4, PTBP2,
HPSE, FABP6, FTH1, NHLRC3, OXGR1, FGD1, FZD10, GAPDH, TAS2R31, AIPL1, POF1B, MYOCD, TRIM6, KDELR2, FBXL7, TMEM40, CLEC10A, MSLN, SEC61B, CACFD1, PKP4, MGME1, UBE2E1, NMNAT1, ADAM33,
RORC, ZNF286A, TAS2R10, ZNF780B, BMP2K, CD300LD, GPR3, KIF20A, CHD5, C5orf46, PRMT6, ASB10, TMEM221, EFNA4, FUBP3, SLC5A8, ALAS2, VPS50, CPSF4L, SERPINA5, NUDT4, SMCO2, NPY, RIPK2, DNMT3L,
KRT36, RALGPS1, CR2, ORAI1, SPATA22, TRPV2, RAB12, IL36B, LRFN3, CENPE, MED9, AIP, GOLGA4, MS4A2, FPR2, LYPD5, IKZF4, SLC16A8, QRFPR, UMOD, MYO1G, GNGT1, OOSP2, TOMM40L, GEMIN6,
SPATA25, PLPP5, SLC23A3, KIF21B, CCDC73, KNG1, CSGALNACT1, PRDM1, FANCB, PIN1, TRMT1L, NEDD1, BARD1, HEXD, AQR, SLX9, KIF11, ENTPD8, TPR, ZNF638, TPH1, ACSM4, TERB1, OR4K2, OR6K2,
SLC6A19, VAMP5, FREM2, OR56A4, PLA2G1B, SMNDC1, SV2B, NUDT7, ADAMTSL1, NHLH1, MEI4, GDPD4, CFAP77, SIX6, DLGAP1, HERC3, SCHIP1, TMEM107, CHMP6, SNX10, PSME4, NLRP9, BCL2L13, CLEC7A, NQO1,
CCDC185, ARF5, CCNA1, GABRR1, TUBAL3, BTG2, LMLN, EEF1AKMT2, A3GALT2, PUS3, ETF1, DHX35, LPCAT1, PPIC, FCRL5, USP42, BLOC1S3, TUBGCP2, PCK1, NOTO, KCNU1, POLB, FRZB, CYCS, SPIC,
HMCN1, METTL5, TATDN3, LIG4, CRABP1, ACTL6A, CHST14, ADAD2, SHC4, ZKSCAN5, NCF4, CABIN1, CAPG, SPIN1, MYOT, IL20RB, GP6, OSTM1, OR4K1, LBR, GRIN1, USP43, PCDHA10, RHOF, PBX3,
TAF12, MAP4K1, C6orf163, AGBL3, NEK8, SLC7A7, HERC4, LRRC4C, RAPSN, PTPRO, UBE2M, MRPL41, IL1A, BBS5, AKAP7, MTR, FGF4, SNW1, SPRY2, CDHR1, PBK, CIMIP5, AK9, GATC, ZNF14,
RTP1, PCDHGA6, PIGB, DGKE, PI4K2B, SH3BGRL3, SRD5A2, SELENBP1, TSTD2, NDC80, PALM3, LAMA4, RB1CC1, SCGB1A1, MARCHF10, OAS2, CXorf66, TMEM181, DCLK2, TKTL1, PACS1, NEUROG2, LRIT1, RAB8B, ANGPTL4,
CDKN3, FAM229B, SIM1, GKN2, PLEKHM3, PRRG1, CLNK, CARNMT1, SMPX, ANKRD1, BDP1, FRMD6, NCAM2, GXYLT1, AHR, LRRC55, SENP1, RLIM, RNF212, OR2T6, LYPLAL1, PNPLA5, RELCH, CXADR, OTOP1,
ADGRB1, SULT2B1, ATP12A, CSNK1A1, DPY19L1, KPNA7, TM7SF2, LRRC66, SLC9B1, OSR2, PLEKHH2, MAGEB1, H1-3, UGT2B17, MTHFD2L, CES5A, CCT6B, SRPK2, TTPAL, PCSK2, PTN, DLGAP2, SHC2, ANKRD17, SMYD1,
CD300LB, GK, AFG2A, PCDH10, KCNH6, EVI5, MMP21, CSF2RA, OTOP2, RYR2, MST1, MYCBP, ZNF469, GORAB, TNF, PPP3CC, PPARA, PLEK, FAM162B, FAT4, FST, STX11, FAM174C, DMRTA1, BTBD16,
FIRRM, ERI1, EOMES, WDR38, GULP1, KCNV1, HS1BP3, OR1L6, CEP170, ZSCAN21, LGR6, FIGLA, OTX1, STOX2, KEL, TBC1D21, PCDHGA11, AMBP, SEMA3A, KANK3, TGFBR2, UBQLN3, CYTIP, SPMIP8, BFSP2,
TEX35, SLC9A9, OVCH2, STMN2, C9orf43, CDK11A, C1orf52, FBXO4, SLC51B, MYOM2, CACNA1D, CEP57L1, SLMAP, MFSD2B, GOLGA7B, BOLA1, KCNB2, ZNF800, CYP2C9, GRB2, ZDHHC11, REPS2, NDNF, SLC22A14, CIMIP4,
GSTM1, DGLUCY, CCK, SLC16A7, AMIGO1, LIN54, TNFRSF18, ELP1, TMEM231, TFPI2, OR2V2, CSDC2, SLC43A3, PTPN21, DSC1, TTYH1, SELENOV, OR4D6, GDF5, CCDC17, MYH13, BRDT, RASA1, NCF1, CD2AP,
RBPMS, SIAH1, NEIL2, PHRF1, C11orf96, TRAPPC3L, CYP2C18, SHISA4, PAX4, TADA3, SRA1, CEACAM19, DPYS, STARD8, ATP23, PPP1R37, GNG4, BEST1, ADAP1, GNRH1, PM20D2, GPR19, TXNDC17, GCNT1, TRIP13,
LIPT1, USP12, SLFNL1, DNM2, SOX4, C17orf67, SLC1A7, GRIA3, ZBED5, CDK13, FTMT, GLTPD2, TMEM52, C5orf34, CCDC88A, FAM185A, CAMK1, PPP3R2, CACNA1S, NINJ2, PRP4K, SH3TC1, TMC2, SSNA1, CDKN1A,
ARHGEF16, STAT2, IFITM5, PPP2R3A, TYROBP, CDCA8, MEIOC, SACK1E, KANK1, TBC1D32, SDF2L1, TICAM1, FKBP15, BACH2, PAK6, RNF183, TNNC1, KCTD19, ADAMTS7, EGR2, EHHADH, TOM1L1, DYNC1H1, NXPE4, TAAR6,
NUBPL, PEBP4, WDR48, FILIP1L, GKN1, SH2D4B, GXYLT2, HK3, EFCC1, PCDHB8, PCNA, SERPINB2, OR1D2, BPIFB4, DOC2A, PIGG, RRAGD, WNT5A, CPA5, GLI2, RIPK1, LINGO2, PUS10, FAM171B, SEC14L1,
SNAI3, SLC35D1, VGLL2, ZDHHC19, ATP2B3, FBXL14, KIF2A, CCDC175, RNF133, DOCK2, OR1Q1, OR7C1, SYNPR, MAP2K3, HAS2, ABRA, FBXO47, S100A4, SCUBE1, NPTX2, PFN4, LRP4, RASEF, MRPL16, OR13J1,
FLVCR1, ZNF558, BRK1, IRAK1BP1, ITGB6, TRPM1, TBXA2R, FASTKD3, RNF145, PDE8A, EXT2, PEX26, C17orf75, CCDC93, GAREM1, RASL12, QRICH1, SLCO4C1, RAB23, ATR, PAX1, FGF16, MED21, TLE2, COX15,
NEK6, TUT4, BLTP3B, FER1L5, RASA2, TPI1, ACADM, FABP4, ABCB11, C3orf18, SSMEM1, IMP4, COMMD3, MAP3K10, TERB2, SPCS1, NME7, TMEM202, LOC100505767, GLYCTK, SSB, MRAS, TSSK2, GALNTL6, MAN1A2,
MROH6, PAPPA, SPATA31G1, GPR20, ZFYVE21, ABL2, LRRC10B, NOCT, NSD3, C1QTNF3, IPO7, HOXA7, TDRD5, CLEC4A, DHX38, FBH1, IL21R, NDRG3, DISP3, CAMSAP2, PRRT4, C20orf173, DDR2, CYP3A7, CYP21A2,
CXCR3, KRTAP15-1, SALL1, TOMM40, XRN1, DUSP2, DUSP7, SMAD1, IL5RA, OR52L1, PPFIBP1, KCTD13, FAM117B, MDH1B, PRPS1L1, SLC25A21, SLC67A2, PCLO, HNRNPH1, IPO13, MS4A13, ITGA1, TNFRSF19, CASP16P, CIMIP6,
CLTRN, APOLD1, CETN1, OTUB2, C8G, MAP3K1, CACNB3, STRA13, ZC3H7B, CCNYL1, ZBTB38, PLCE1, OR1I1, ZCRB1, LCN10, ITGAV, NPC1L1, LMCD1, BEND7, MMP19, P2RX2, YDJC, CNTROB, CLVS1, KLK7,
TEX44, GEN1, FAM234B, SEMA6C, OR52B2, NBEAL2, ZEB2, GZMA, ATXN3, TRIM21, SH3TC2, TAS2R13, IFT74, APOBEC4, TECRL, ADAM20, SERINC5, DPEP2, PNISR, PDSS2, C18orf54, OGA, TNNT2, SAG, STXBP3,
SLC26A5, OR4K5, PRSS21, LPAR6, ARSI, DPPA2, SLC12A4, DNAL1, MCTP1, LCP2, UXT, LOC100129520, TMEM215, IGFBP1, PAK1, ENDOU, KLHL42, HOXA6, RAD51C, BRWD3, IGSF1, TBX22, GLIPR2, ESF1, CTNND2,
MIEF1, GNAI1, KRT6B, SLC37A2, SNX7, ZNF512B, ARL14, CACNG5, SEBOX, CABP2, BTAF1, PIERCE1, PILRB, ELP4, TJP1, OPCML, GDF2, SYNGAP1, CFAP299, LNPEP, OR10Q1, FCHO1, UBTD2, EPB41L2, GPR158,
FOSB, BRINP2, RAB33A, CRY1, HILPDA, AKAP13, SOX17, POFUT3, METTL27, AFAP1L1, CLEC18B, MCL1, HMGN1, CDK17, LIPH, RNF7, CD40LG, DECR2, ITSN2, OR1B1, ABHD13, PXMP4, FOXA3, TADA2A, IL11RA,
HSPG2, EFCAB5, MIPOL1, ACTR1A, ERCC1, H3C15, MYO9A, OR7A17, RAB1A, TSPAN7, OGFOD2, ASB12, HFM1, CDH10, MYO3B, DMRT1, SEC14L3, LRRD1, SDC3, PDE4DIP, FITM1, TCEANC, CFL1, MEIOB, DHX40,
PIP4K2C, VGLL1, GRK4, SLC2A12, UBD, OR10V1, SAXO1, C1orf162, PIGW, CLPB, ZDHHC1, FAM135A, MITF, POLR2C, SALL4, C1QTNF4, GPRC5A, HIVEP1, BPIFA2, COX7A1, CHAC1, SSPN, CNTN4, SART1, ZMYND15,
SELP, MTRFR, MAB21L3, MED28, DAZ2, PPP1R21, CPNE4, PLPPR5, INHBA, ACBD7, ATRX, SCAF11, IQCK, TM2D2, MAB21L4, GALNT7, JPT1, SLC15A1, DDX6, NOL4L, PSPN, NDUFAF8, WNT2, SLC38A11, GIPC2,
TRMT2B, ADAMTS19, UBE2U, PFKL, GRIP2, OR56A3, VHL, CCL11, BOD1, MZF1, NUP35, PRR15L, LSM11, LDB2, RBM45, SCGB3A1, KIF4A, SIX5, ZNF382, ENPP1, CTU1, ASAP2, MARVELD2, AJAP1, PRCP,
B3GNT1, ELAPOR2, LRRC30, SPRED1, RBM5, ISM1, STK10, TNFSF15, GPR180, TNFAIP8, SLC11A1, GPAT2, IRF2BPL, EIF4EBP3, MGAT5B, KLHL2, STXBP4, KRTCAP3, LUC7L3, MPP2, OR6B1, ATP8B2, IL1RN, TAS1R2, MED22,
DCX, THBS1, IL15RA, VPS36, CLDN22, NUP54, PPEF1, PITPNM2, CD84, DUOX1, TMEM54, DACT2, NPHP1, CIB1, CD68, ACOT1, THSD7B, COL4A4, PADI1, SCAMP2, WASF1, FAM184A, SLC24A4, SPOP, RAB29,
GADD45A, SERPINA11, KYAT1, CLCA2, PLA2G4E, C4orf46, KLRB1, MAGEB18, EHMT1, LYG2, FBXO21, SLC12A6, LMTK2, PEDS1, POLR3A, EGFL6, SUCLG2, FMN2, UBE2D3, IFIT1, TTLL1, CDON, GHDC, CD2BP2, OMP,
OSBPL8, GADL1, PITPNM3, CPA6, IL1RAPL1, SOX9, TBX2, ANKEF1, PPIB, DGKZ, SCP2D1, APOL2, SASH1, PLEKHA1, RBFOX2, COPZ1, NR4A1, ENDOG, ADGRL1, TBC1D30, HTR7, SORCS3, SLC12A1, NUP188, SYF2,
SLC35D2, SAFB, GMEB2, ASCC3, HLTF, KLHL32, SKA1, RBM7, IFRD1, ARRDC5, CAPSL, AVIL, DEPDC1B, CNGB3, OSER1, TOB2, NUP133, HDAC9, SMAD9, ASAP1, FBXO48, GUF1, CNRIP1, OCLN, RMP64,
HUS1, FOS, URM1, SCARF2, SNCAIP, EOGT, TSPAN5, BCL2A1, NUMB, PLA2G12A, GPR50, DYNLT4, SIM2, PPIE, BAK1, TIPE1, DIO2, CCR10, C1D, C16orf96, DHRS9, IPO5, C2orf80, FAM47A, SHC1,
BCDIN3D, E2F7, OLFM2, SUSD5, B3GAT1, SETDB2, RAB3D, RPS2, KRT1, CASC3, CFAP20DC, EPPIN, B9D2, ING2, CHRNA3, HEATR5B, LRP5, SCYL3, MMP1, MMD2, BRME1, NPVF, C4orf36, NFKBID, CACNA2D4,
SCML4, FGF7, ACOT4, DCSTAMP, MAN2B2, PAK1IP1, NT5C3A, PLIN1, RAD17, PLEKHA5, TMCO5A, PCDHGA7, TNFSF13, TBC1D14, TBK1, EGR1, ZNF518B, TMTC3, ETFBKMT, CNTLN, DCTN3, HIVEP3, LEO1, CHAC2, PCBP3,
CCL5, PCDHGA9, NRROS, FCN1, NFXL1, KRIT1, CDH16, IGSF8, POLR1H, CD22, RHAG, ASIC2, PTPN1, EPCAM, LY6G6C, ZNF583, GOPC, PTGS2, EPO, ATP2C2, RELN, SIPA1L1, NCOR2, EHF, NRARP,
LRRC15, MRM3, UQCRQ, ZNF407, C2CD5, UBE2E2, KLF11, NAT8B, SLC6A14, VPS33A, GPSM1, LOC152586, SNTG2, GPHB5, HOXA10, TRUB2, NOL4, NUP155, LARGE2, SLCO5A1, SCGN, RHOH, LHFPL6, PUM1, ORC2,
TCP11L2, KIF2B, SLC22A16, ABHD14A, PDPN, SI, DNAJC10, ATP6V1B2, S100A5, PKN2, B4GALT2, ENC1, CDC42SE2, WDR25, MPZL3, FOSL2, TMEM50A, NET1, TEX9, RASA3, CHRM3, EVC, CLP1, GINS3, MIB1,
RTF1, NFYB, PATL1, HOMER2, ZNF205, METTL24, PTGFR, CCDC157, LOXL4, SMC4, PROK2, DOCK5, HEY2, CDK2AP2, NXNL2, SLC2A8, CARNS1, SMARCAD1, ASB7, GPRC5B, SLC25A38, MMP7, MYO3A, GLI1, LIMCH1,
KISS1, INTS10, C1QTNF7, GPRC6A, NMUR2, ZNF595, DRAP1, FXYD4, MSRB3, TFAP2E, CLIC1, DYTN, CTNND1, SLC46A1, UBAP2, SYCP2, SUN3, ARMC2, LCN8, RPTOR, ZFYVE26, TMEM63C, ISLR, TPPP, DPF1,
AQP7, JMJD1C, GATAD2B, AFF1, PNRC2, C1QTNF6, NEUROG3, RBM20, TERF2, PPP1R3C, OCIAD2, DEUP1, FCAMR, HBEGF, TREM1, NAB1, PUM2, RBM44, CYP2F1, IL5, FAM209B, DMAC1, MED13, MIDN, CDK9,
ACAD10, TTC8, KDM6B, LSR, EGLN3, UBQLN4, STXBP6, UBR3, P3H2, CAPN5, RAC2, ZNF287, FXYD5, DNAJC13, MACO1, CEBPG, SMARCE1, ZBTB26, ART1, TPMT, MFGE8, ARID3B, GALNT4, DUSP14, SLC25A30,
EXTL1, LAMC1, ZNF43, RAB5A, USP44, VAMP7, GSDMA, WDR27, INHBE, SRR, GPR160, CCL1, NPHS1, TCAF1, ZSWIM6, ERAS, ACSS3, PRR16, AGO1, SUPT6H, CACNA2D1, PRSS45P, ARHGEF28, DOCK8, PDLIM7,
SRD5A1, LCN9, CAP1, C2orf81, ARFGEF1, PRND, ALKBH4, MEIS2, CERCAM, B3GNT8, FAT3, SHLD2, HCFC2, SPATC1L, ISY1-RAB43, STEAP3, CXCR4, MTAP, ABTB2, PIERCE2, TNIK, PLCD3, BICDL2, ZNF354B, COG3,
TSPEAR, LRRC20, PTGER2, CDC42EP3, KNTC1, HOXB9, ZKSCAN1, H2AJ, INTS6, FNIP2, ACAP2, GPAT3, SLURP1, RGS20, B3GNT3, WDR17, BRPF3, SLC6A2, TSEN15, KLHL29, LRIG3, NIT1, C9orf152, PTPN2, NAPEPLD,
PDIA6, DNASE1, ABR, CENPO, CSN3, LCN6, ZWILCH, EGLN1, MIER1, DHX9, FMO2, SLU7, VSIG1, USP37, VWDE, TNNI3K, PHF13, MFN2, MYF5, PPIL4, LGSN, ING5, KANSL1L, RBM22, MAGEB5,
OR10S1, CSTF2T, EVC2, SLC13A2, WDR70, PLCB1, MLIP, ARC, ZBTB43, CHTF8, PRAG1, JUP, SLC44A5, PTHLH, MORN5, MAP2K2, TNFRSF10A, STX2, TCF15, COA8, GUCD1, TAF6L, CYP8B1, SOX12, PCDHGA5,
PTP4A3, S100G, GLG1, PPP1R1A, SASH3, ELF3, ZC4H2, FURIN, GADD45G, VPS9D1, IGSF3, XPNPEP1, SCGB3A2, HMGCL, SCMH1, CCDC154, UBA7, PRPSAP1, C11orf91, DRAXIN, AMN, DNTT, GABBR1, CKLF, SOX30,
NECTIN1, KDM2B, CCDC57, NR5A1, ELMO2, RIBC2, C1orf159, STX3, ITLN1, SLC30A1, ATM, GLT1D1, ZNF707, BTNL2, SPTLC3, ZIC3, MED26, TNFSF4, RHOQ, CUX2, NR0B2, PURG, LARP6, RAB11FIP4, SMARCA4,
PIGH, DUSP9, CD3D, NABP1, GDPD5, HPSE2, LIX1, ZNF775, NLN, AMPD1, ARG2, CMTM2, MBOAT2, KCNF1, PODN, GPR156, APC, RAB11FIP2, SCUBE2, DLX2, F2RL2, GPBP1L1, VPS13B, HADH, OR1J1,
IFT54, TCEA3, ACOT9, PHC2, CHMP7, C11orf87, NECTIN3, ZCCHC24, MVP, SMOC2, MARVELD1, NFE2L1, FILIP1, CPLX3, ZNF182, GSX2, ZNF641, P2RY1, C3, DTWD2, ZSCAN12, KIF16B, FFAR4, H2AC15, THEMIS,
IL4I1, BCAR3, TREML2, GLMN, PSMB9, OXCT1, SHE, USF3, CNN3, HNF1A, LCLAT1, MBD4, LRRC19, FAM124A, DMAC2L, MSL2, CA11, CCT5, SLC5A12, JAKMIP2, KCTD17, TIMM44, KCTD12

Low expression (131):
MED4, HOXA9, TIMM17B, NIT2, GOSR1, DSG2, PGPEP1L, PDK3, VPS18, GSS, TRAF7, EI24, OLFML2B, UNC45B, SLC2A5, HMOX2, OR4D5, ELOVL1, COLGALT1, ZCWPW2, CSRNP1, GTF2H4, LY6D, CBR3, MRPS18B,
MPND, ADCY7, ORC3, MTRR, PLAAT3, HNF1B, SNRNP25, DNAJC3, CCDC25, LOC100130301, NRM, PNPLA2, ELMOD3, NKIRAS2, DHRS1, FNTB, PNPLA7, ZFX, ENTPD3, MRPL39, SLBP, AGPAT2, NXPE2, CCR5, MEF2B,
COX16, IL33R, ENGASE, MYADM, SLC35H1, SLC43A1, MRPL10, B3GALT5, BDKRB2, ZZEF1, BCKDK, TAAR9, MASTL, NAT8, YIPF6, CDCA3, IL33, EPHA1, ANKS6, CDC25A, PLSCR3, DAP, NDST2, RLN3, ARHGEF40,
ACSM3, ME1, LOXL2, POMC, TAT, RCBTB1, DIPK1A, FBN2, LOC101928761, NR1I3, SHISAL2B, NKRF, NFKBIE, YIF1B, HEMK2, SUN5, FOLR1, STARD10, DMC1, AMPD2, SMG9, SIRAL2, TAF13, KIF13B, MAGEE2,
MUC5B, HGSNAT, XPO4, WASHC4, ACOT12, POLD1, PRPF8, SGK2, PKHD1, PYCR3, SYTL5, HGD, SSTR5, OASL, XPO7, ECHS1, TIPRL, BTLA, HCAR1, KAT2B, TMT1B, CCDC70, TMEM120B, OTX2, ANAPC4,
CLEC12A, PPARD, EVA1B, CCDC85A, RAMP3, TRIM28
